GO term: positive regulation of miRNA transcription
Species: Bos taurus
Database: Gene Ontology annotations
Description: Any process that activates or increases the frequency, rate or extent of microRNA (miRNA) gene transcription.
Identifier: GO:1902895
Synonyms: positive regulation of microRNA gene transcription; positive regulation of pri-miRNA gene transcription; positive regulation of pri-miRNA transcription by RNA polymerase II; positive regulation of pri-miRNA transcription from RNA polymerase II promoter; positive regulation of primary miRNA gene transcription; up regulation of pri-miRNA transcription from RNA polymerase II promoter
Parent terms: is a positive regulation of DNA-templated transcription; is a regulation of miRNA transcription; is a positive regulation of miRNA metabolic process
Regulates: positively regulates miRNA transcription
Aspect: biological process
Evidence codes: IBA biological aspect of ancestor; IEA electronic annotation

Genes annotated directly (1):
- GATA2 (GATA binding protein 2): involved in, IBA; IEA

Genes annotated directly: involved in, IEA (34):
FOXO3, HIF1A, SREBF1, AR, TGFB1, MYC, SRF, RELA, IL6, KLF4, NOTCH2, MYB, TERT, MRTFB, SMAD3, EGFR, GATA4, NR3C1, MYOCD, IL10, NGFR, SREBF2, BMP4, JUN, ETS1,
GNL3, WT1, SMAD1, FOS, STAT3, NOTCH3, FOSL1, SMARCA4, APLN
